Organism: Bos taurus
Source: Gene Ontology annotations
Aspect: molecular function
Evidence codes: IEA electronic annotation

Genes annotated directly: enables, IEA (5):
HTR1E, HTR5A, HTR1A, HTR1B, HTR1F

GO term: Gi/o-coupled serotonin receptor activity
Combining with serotonin and transmitting the signal across the membrane by activation of the Gi/o subunit of an associated cytoplasmic heterotrimeric G protein complex. The Gi/o subunit subsequently inhibits adenylate cyclase and results in a decrease in cyclic AMP (cAMP) levels.
Identifier: GO:0001586
Synonyms: 5-HT1 receptor activity; serotonin receptor activity, coupled via Gi/o
Parent terms: is a G protein-coupled serotonin receptor activity
